# abnormal retina artery morphology

Organism: Mus musculus
Source: Mouse Genome Informatics, Mammalian Phenotype annotations of single-gene genotypes

any structural anomaly of the central retinal artery that branches off the ophthalmic artery, running inferior to the optic nerve within its dural sheath to the eyeball; this artery provides the majority of the retinal arterial supply except for the layer of cones and rods; it splits into multiple terminal branches within the ninth layer of retina, which then comprise a cobweb of retinal arterioles and capillaries that nourishes the inner retinal layers

Genes whose perturbation gives this phenotype (1):
- Pde6b (phosphodiesterase 6B, cGMP, rod receptor, beta polypeptide): Pde6b<rd1>/Pde6b<rd1> PMID:33539865

Identifier: MP:0031139
Synonyms: abnormal central retinal artery morphology; abnormal retinal artery morphology; abnormal Zinn artery morphology
Parent terms: is a abnormal retina blood vessel morphology; is a abnormal systemic artery morphology
